# ataxia telangiectasia

Organism: Mus musculus
Source: Alliance of Genome Resources disease annotations
Evidence codes: IEA electronic annotation; TAS traceable author statement

An autosomal recessive cerebellar ataxia that is characterized by cerebellar ataxia, telangiectases, immune defects, and a predisposition to malignancy and that has material basis in homozygous or compound heterozygous mutation in the ATM gene on chromosome 11q22.

Associated genes (16):
- Trp73 (transformation related protein 73): implicated via orthology, IEA based on p53 (Dme)
- Atm (ataxia telangiectasia mutated): implicated, TAS (Atm<tm1.1Mmpl>) PMID:26310626; TAS (Atm<tm1Bal>) PMID:9356511; TAS (Atm<tm1Bal>) PMID:8843193; 7 more | implicated via orthology, IEA based on ATM (Hsa), Atm (Rno), TEL1 (Sce), atm (Dre), atm-1 (Cel), te
- Il2 (interleukin 2): implicated via orthology, IEA based on IL2 (Hsa)
- Atr (ataxia telangiectasia and Rad3 related): implicated via orthology, IEA based on MEC1 (Sce), mei-41 (Dme)
- Trp63 (transformation related protein 63): implicated via orthology, IEA based on p53 (Dme)
- Bik (BCL2-interacting killer): implicated via orthology, IEA based on BIK (Hsa)
- Hspa1b (heat shock protein family A (Hsp70) member 1B): implicated via orthology, IEA based on Hsc70-4 (Dme)
- Hdac4 (histone deacetylase 4): marker via orthology, IEA based on HDAC4 (Hsa)
- Ifng (interferon gamma): implicated via orthology, IEA based on IFNG (Hsa)
- Il6 (interleukin 6): marker via orthology, IEA based on IL6 (Hsa)
- Bax (BCL2-associated X protein): implicated via orthology, IEA based on BAX (Hsa)
- Bak1 (BCL2-antagonist/killer 1): implicated via orthology, IEA based on BAK1 (Hsa)
- Trp53 (transformation related protein 53): implicated via orthology, IEA based on p53 (Dme)
- Hspa8 (heat shock protein family A (Hsp70) member 8): implicated via orthology, IEA based on Hsc70-4 (Dme)
- Hspa1l (heat shock protein 1-like): implicated via orthology, IEA based on Hsc70-4 (Dme)
- Hspa2 (heat shock protein family A (Hsp70) member 2): implicated via orthology, IEA based on Hsc70-4 (Dme)

Further genes annotated to more specific terms (4):
Pnkp Pik3r5 Pcna Mre11a

Identifier: DOID:12704
Synonyms: AT; AT1; ataxia telangiectasia syndrome; Boder-Sedgwick syndrome; cerebello-oculocutaneous telangiectasia; Louis-Bar syndrome
Parent terms: is a autosomal recessive cerebellar ataxia; is a telangiectasis; is a primary immunodeficiency disease; is a Neurocutaneous Syndromes; is a DNA Repair-Deficiency Disorders
Child terms with annotated genes: ataxia-oculomotor apraxia 3 (1); ataxia-oculomotor apraxia 4 (1); Ataxia Telangiectasia Like Disorder (2)
